GO term: protein localization to phagocytic vesicle
Species: Rattus norvegicus
Database: Gene Ontology annotations
Description: A process in which a protein is transported to, or maintained in, a location within a phagocytic vesicle.
Identifier: GO:1905161
Synonyms: protein localisation in phagocytic vesicle; protein localisation to phagocytic vesicle; protein localisation to phagosome; protein localization in phagocytic vesicle; protein recruitment to phagosome
Parent terms: is a protein localization to organelle
Aspect: biological process
Evidence codes: IEA electronic annotation; ISO sequence orthology

Genes annotated directly (2):
- Ap3b1 (adaptor related protein complex 3 subunit beta 1): involved in, ISO
- Tax1bp1 (Tax1 binding protein 1): involved in, IEA; ISO
